microRNA set: glomerular mesangial cell proliferation (GO:0072110)
Species: Mus musculus
Database: miEAA, GO Annotations indirect mature

microRNAs (4):
- mmu-miR-26a-5p
- mmu-miR-9-5p
- mmu-miR-7578
- mmu-miR-181a-5p
